DDHD2
Homo sapiens, Harmonizome dataset Pathway Commons Protein-Protein Interactions

DDHD domain containing 2. This gene encodes a phospholipase enzyme containing sterile-alpha-motif (SAM), WWE, and DDHD domains. This protein participates in membrane trafficking between the endoplastic reticulum and the Golgi body. Mutations in this gene can cause autosomal recessive spastic paraplegia 54. Alternative splicing results in multiple transcript variants. [provided by RefSeq, Dec 2013] (NCBI Entrez Gene Database, 23259)

Link: http://www.ncbi.nlm.nih.gov/gene/23259
Set type: interacting protein
Association: protein-protein associations from low-throughput or high-throughput protein-protein interaction data
Measurement: association by data aggregation

Genes (3):
UBC, APP, COPB1
